BILIRUBIN, SERUM LEVEL OF, QUANTITATIVE TRAIT LOCUS 1
Homo sapiens, Enrichr library DisGeNET

Set type: genes associated with a disease
Resource: https://www.disgenet.org

Genes (9):
UGT1A8 UGT1A3 UGT1A6 UGT1A1 UGT1A7 UGT1A10 UGT1A4 UGT1A9 UGT1A5
